Relations of Homo sapiens SMARCAD1 in MSigDB transcription factor motif sets, through Pathway Commons

SMARCAD1 has its expression controlled by ATF4; CEBPB; CREB1; ELK1; HLF; LEF1.